# MP_MATERNAL_IMPRINTING

Organism: Mus musculus
Source: MSigDB 2026.2.Mm, Mammalian Phenotype Ontology

the establishment of heritable alterations in the activity of a gene that depend on whether it passed through the maternal germline, but that are not encoded by DNA itself

Members (23):
Peg10, a, Mkrn3, Igf2r, Dio3, Gnas, Meg3, Dlk1, Nnat, Rasgrf1, Snrpn, Axin1, Airn, Zfp708, Ndn, Peg3, Kcnq1ot1, Gnasas1, Igf2, Sgce, Magel2, Plagl1, Mest

Exact source: MP:0003122
